Autosomal dominant intermediate Charcot-Marie-Tooth disease type C
Homo sapiens, Orphanet rare diseases and associated genes

A rare hereditary motor and sensory neuropathy characterized by intermediate motor median nerve conduction velocities (usually between 25 and 60 m/s). It presents with moderately severe, slowly progressive usual clinical features of Charcot-Marie-Tooth disease (muscle weakness and atrophy of the distal extremities, distal sensory loss, reduced or absent deep tendon reflexes, feet deformities, extensor digitorum brevis atrophy). Findings in nerve biopsies include age-dependent axonal degeneration, reduced number of large myelinated fibres, segmental remyelination, and no onion bulbs.

Identifier: ORPHA:100045
Parent terms: is a Autosomal dominant intermediate Charcot-Marie-Tooth disease

Associated genes (1):
- YARS1 (tyrosyl-tRNA synthetase 1): disease-causing germline mutation(s), PMID:16429158
